multiple endocrine neoplasia type 2B
Drosophila melanogaster, Alliance of Genome Resources disease annotations

A multiple endocrine neoplasia characterized by medullary thyroid carcinoma, pheochromocytoma, multiple mucosal neuromas and intestinal ganglioneuromas, and often a marfanoid habitus and other skeletal abnormalities.

Identifier: DOID:10016
Synonyms: MEA 2b; MEA IIb; MEN 2b; MEN2b; MEN 3; MEN IIb
Parent terms: is a autosomal dominant disease; is a multiple endocrine neoplasia
Evidence codes: IEA electronic annotation

Associated genes (1):
- Ret (Ret oncogene): implicated, CEA (P{UAS-Ret.MEN2B}unspecified) PMID:29355849; CEA (P{GMR-Ret.MEN2B}unspecified) PMID:15965261; CEC (P{GMR-Ret.MEN2A}unspecified) PMID:15965261; 3 more | implicated via orthology, IEA based on RET (Hsa), Ret (Mmu)
